Organism: Mus musculus
Source: Mouse Genome Informatics, Mammalian Phenotype annotations of single-gene genotypes

Genes whose perturbation gives this phenotype (16):
- Agfg1 (ArfGAP with FG repeats 1): Agfg1<tm1Jvd>/Agfg1<tm1Jvd> PMID:14724135
- Ccdc38 (coiled-coil domain containing 38): Ccdc38<em1Cya>/Ccdc38<em1Cya> PMID:35587122
- Cfap65 (cilia and flagella associated protein 65): Cfap65<em1Yqt>/Cfap65<em1Yqt> PMID:34231842
- Cfap69 (cilia and flagella associated protein 69): Cfap69<tm1b(KOMP)Wtsi>/Cfap69<tm1b(KOMP)Wtsi> PMID:29606301
- Clip1 (CAP-GLY domain containing linker protein 1): Clip1<tm1Gal>/Clip1<tm1Gal> PMID:16230537
- Dpy19l2 (dpy-19 like 2): Dpy19l2<tm1Lex>/Dpy19l2<tm1Lex> PMID:22764053
- Ggnbp2 (gametogenetin binding protein 2): Ggnbp2<Gt(IST12476F10)Tigm>/Ggnbp2<Gt(IST12476F10)Tigm> PMID:28823874
- Hook1 (hook microtubule tethering protein 1): Hook1<azh>/Hook1<azh> PMID:2346121
- Iqcn (IQ motif containing N): Iqcn<em1Cya>/Iqcn<em1Cya> PMID:36321563
- Krt19 (keratin 19): Krt19<tm1Alki>/Krt19<tm1Alki> PMID:16015579; Krt19<tm1Alki>/Krt19<+> PMID:16015579
- Rfx2 (regulatory factor X, 2 (influences HLA class II expression)): Rfx2<tm1.1Wrth>/Rfx2<tm1.1Wrth> PMID:26162102; Rfx2<tm1.2Wrth>/Rfx2<tm1.2Wrth> PMID:26162102
- Rimbp3 (RIMS binding protein 3): Rimbp3<tm1Gxu>/Rimbp3<tm1Gxu> PMID:19091768
- Smap2 (small ArfGAP 2): Smap2<tm1Sata>/Smap2<tm1Sata> PMID:23864717
- Spag4 (sperm associated antigen 4): Spag4<tm1(KOMP)Mbp>/Spag4<tm1(KOMP)Mbp> PMID:29663073
- Spast (spastin): Spast<tm1a(KOMP)Wtsi>/Spast<tm1a(KOMP)Wtsi> PMID:36971361
- Ube2b (ubiquitin-conjugating enzyme E2B): Ube2b<tm1Jhjh>/Ube2b<tm1Jhjh> PMID:12784252

Phenotype: ectopic manchette
abnormal position of the conic array of microtubules that normally invests the posterior nucleus of a spermatid
Identifier: MP:0009377
Synonyms: heterotopic manchette; mislocalised manchette; mislocalized manchette
Parent terms: is a abnormal manchette morphology
